Organism: Danio rerio
Source: FishEnrichr library GO Biological Process GeneRIF Predicted zscore
Set type: genes predicted for the term from their co-expression with genes already linked to it

Genes (26):
appa, atp6v0cb, atp6v1aa, atp6v1h, cacna1ab, cnr1, dixdc1a, elavl4, foxo3b, hdac9b, kif1b, kiss1ra, ldb2a, lurap1, mef2d, ndrg4, npas4a, olfm1a, opn4.1, pcdh19, scn8aa, slc12a10.2, tcf7l2, tgfb1a, vamp2,
znf219

Gene list: response to steroid hormone (GO:0048545)
